Organism: Homo sapiens
Source: Enrichr library DSigDB
Set type: genes related to a drug: targets, kinase assay hits, perturbation signatures and literature links
Resource: http://tanlab.ucdenver.edu/DSigDB/DSigDBv1.0/

Genes (13):
AKR1C3 AKR7A2 BAX BCL2 CCND1 CYP2A6 ERAP1 HSD17B10 KLK7 MPO SULT1A1 UGT1A9 UGT2B15

Set: 7-hydroxycoumarin CTD 00001513
